Organism: Canis lupus familiaris
Source: Gene Ontology annotations
Aspect: biological process
Evidence codes: IBA biological aspect of ancestor

Genes annotated directly (1):
- MAOA (monoamine oxidase A): involved in, IBA

GO term: phenylethylamine catabolic process
The chemical reactions and pathways resulting in the breakdown of phenylethylamine, an amine with pharmacological properties similar to those of amphetamine, occurs naturally as a neurotransmitter in the brain, and is present in chocolate and oil of bitter almonds.
Identifier: GO:0019607
Synonyms: phenylethylamine breakdown; phenylethylamine catabolism; phenylethylamine degradation
Parent terms: is a biogenic amine catabolic process; is a phenylethylamine metabolic process; is a primary amino compound catabolic process
